mmu-miR-685
Mus musculus, RegNetwork

Targets (183):
Rtn4, Uhmk1, Schip1, Ncoa1, Mmp11, Scnn1g, Nbr1, BC017647, Srpk1, Sohlh2, Cul4b, Itgax, Msl2, Zfp36, Slc25a1, Bpifb6, Cadm4, H2bc21, Dmc1, Actc1, Prps1, Pam16, Sec22b, Nfatc2, Tbc1d10c,
Smap2, Ankrd40, Akap11, Zfand3, Smchd1, Eef1a1, Il21r, Pde7b, Adgrl4, Awat2, Nr1h2, Tmed7, Fam219a, Egflam, Sdcbp, Rarb, Fkbp1b, Atxn1, Arid5b, Adamts5, Lamp2, Kif2a, Cdr2l, Fez2, Ltbr,
Las1l, Arhgef12, Tex56, Magee1, Igf1r, Ncdn, Tor2a, Stat2, Mepce, Il17rd, Cmas, Zfp711, Ccdc91, Mif4gd, Atf3, Pak4, Wdr73, Trank1, Elac1, Rer1, Calu, Stc2, Rdh12, Pam, Mag,
Pcgf5, Thbs3, Kif4, Copa, Tead1, Slc17a4, Lamtor1, B3galnt2, Prss37, Cenpo, Spats1, Acap2, Bmal1, Chrng, Fry, Ppt2, Ddah2, Sostdc1, Ckap5, Myo18a, Cldn2, Asb1, Rai14, Acly, Zfp281,
Akr1a1, Ube2a, Skap1, Skap2, Khdc4, Herpud1, Jade2, Stk11ip, Loricrin, Gprasp1, Eps8, Scn8a, BC032203, Kif3a, Dixdc1, Pbrm1, Rrbp1, Ap2s1, Zkscan5, Hspa1l, Adss, Tacc2, Sacm1l, 4933409K07Rik, Foxn3,
Cbfa2t2, Otud7a, Map3k3, Mxra8, Vdac1, E2f4, Tac1, Prune2, Xbp1, Patz1, Pithd1, Trim63, Ahsg, Gmps, Nrxn3, Ikbke, Klhdc9, Afap1l1, Bmper, Hspd1, Arhgef9, Wnt1, Gm5627, Arhgap44, Myoz2,
Slc6a19os, Gpm6b, Ipo11, Socs6, Smg7, Dlgap3, Eif3c, Rap2c, Prkar2a, Slc39a14, Vkorc1l1, Myl12a, Slc31a2, Vta1, Adck1, Ccl4, Sf3a1, Mbd6, Eif1, Bpifa3, Npc2, Zcchc17, Klf12, Hspe1, Fbxw2,
Ptchd1, Hpn, E2f7, Kmt2b, Apcdd1, Nlrp1c-ps, Spata31e3, H2az1
